# DMRTA1 (DMRT like family A1)

Organism: Homo sapiens
Source: ChEA3 tissue library, adipose
Content: genes co-expressed with the factor in samples of this tissue

Co-expressed genes (300):
THRSP, CYB5A, ACSL1, PECR, ACADM, LPIN1, CDO1, NDUFAF4, SC5D, GPR37, PDHA1, SHMT1, STBD1, PEX11A, SMIM3, EVPLL, HIBCH, ARHGAP20, MPC1, DHRS7B, ADORA1, PCBD1, ATPAF1, BCKDHB, ISOC1,
ECHDC1, DBI, AACS, PXMP2, PNPLA3, INSIG1, PPARG, MTRES1, PRXL2A, TMPRSS5, PDHX, UQCRFS1, MCCC1, AZGP1, IDH1, APMAP, DECR1, PEBP1, UQCC1, ETFA, TM7SF2, DLD, RHOT1, RP11-96J19.4, HADHB,
GADD45G, GPT2, PGRMC1, KGD4, UQCRC2, RETREG1, APOO, TCAIM, ELOVL5, ACSS2, NDUFS2, DLAT, NKIRAS1, GLRX2, SAT1, ETFDH, GPAM, GCSH, PCCB, NFS1, ARHGEF16, MCCC2, MPC2, COX6A1, SLC66A1LP,
FH, IDI1, PDHB, COX17, ME1, PGM1, ACOT2, SIX1, BDH1, ECHS1, MRPL44, FDFT1, HIBADH, MAIP1, SDHB, HADH, NDUFB3, MMUT, GATB, SREBF1, MESP1, TMEM69, KLHL25, TEFM, COXFA4,
SCO1, NFU1, ACO2, ELOVL3, PRRT4, PRELID2P1, GHITM, NDUFC2, MRPL50, NDUFB5, MOGAT2, GFM1, ACAA2, SLC29A2, FAHD1, DNAJA1, UQCR10, SGK2, LDAH, TSFM, PRDX2, ZDHHC3, SLC25A33, MRPS28, TST,
PLEKHH1, LDHD, CXorf58, TIMM21, DHRSX, HMGCL, ACSL3, MRPL19, ACOT13, ATP6V1D, NDUFA6, ST3GAL6, PGD, GCHFR, PLA2G12A, CYCS, FDPS, DCXR, CDKN2C, ACO1, CKMT2, LSS, SETD9, RAB5IF, KIAA0408,
COX5B, NDUFAF1, NDUFAB1, UQCRH, ECI2, COA3, FADS1, NGRN, PC, MRAP, GDE1, MSMO1, NDUFS4, APOC1, DHCR24, IARS2, SLC25A4, ATP5F1B, SCCPDH, SCD, SLC67A2, NDUFA10, ACACA, HADHA, FAM47E-STBD1,
FAM174A, RP1-95L4.4, TIMM8B, RIDA, DMAC1, ALG9, DHCR7, GCDH, UQCRQ, COQ9, NDUFB8, ALDH9A1, PRR18, ADCY10, PTPMT1, LGALS12, COX8A, CASTOR1, HSD17B12, MRPL34, NDUFS1, NDUFS3, COX5A, UBQLN1, POP4,
CCNH, HMGCS1, GPR62, MID1IP1, SLC25A20, TMX2, TMEM169, GFM2, PCK1, POP5, LPCAT3, CYB5R1, NDUFS5, PCCA, MRPL57, TMEM135, PEX19, KLHDC8B, ACADS, MRPL35, NSDHL, APOE, PPP2R5A, ALDH6A1, HSD17B10,
IDH2, MRPS14, MRPL16, SLC25A1, CIMIP2B, TMEM14B, NDUFA2, CHPT1, ASH2L, CYB5D2, HSPB8, DGAT2, MRPS18A, DDT, DNAJC28, ACAT2, FAR2, ZBTB42, MRPS11, NDUFA7, ATP23, NDUFB11, PPA2, NANOGP3, MTCH2,
MCRIP2, CETN2, ACOT1, SUOX, GUCD1, MOGAT1, SLC33A2, BCL2L13, CKB, PDSS2, C1orf50, HIGD2A, TMEM126A, GBE1, MRPS33, ELOVL6, AUH, TRMT10C, CLMN, FADS2, MTX2, NDUFB10, CSRNP2, PRADC1, PLEKHA8P1,
IDH3B, KCNK3, SIRT4, RP11-248E9.7, PLCD4, NDUFB4, HK2, RMND1, LTAP1, ECHDC3, FBXO8, NDUFB2, HINT2, GEMIN8P4, ELP5, MRPS15, HSD17B8, CXXC5, NDUFA1, TALDO1, NDUFA8, UQCR11, ACAD8, ANKRD9, ZNF582
